KBP5209
Homo sapiens, DGIdb

Targets (4):
- EGFR (epidermal growth factor receptor): inhibitor; ChEMBL
- ERBB2 (erb-b2 receptor tyrosine kinase 2): inhibitor; ChEMBL
- ERBB3 (erb-b2 receptor tyrosine kinase 3): inhibitor; ChEMBL
- ERBB4 (erb-b2 receptor tyrosine kinase 4): inhibitor; ChEMBL
